regulation of actin filament depolymerization
Homo sapiens, miEAA, miRPathDB GO Biological process mature

microRNAs (3):
hsa-miR-34a-5p, hsa-miR-331-3p, hsa-miR-145-5p
